Generalized osteoarthritis
Homo sapiens, Enrichr library DisGeNET

Set type: genes associated with a disease
Resource: https://www.disgenet.org

Genes (29):
- IGF1 (insulin like growth factor 1)
- PTH2R (parathyroid hormone 2 receptor)
- ESR1 (estrogen receptor 1)
- PART1 (prostate androgen-regulated transcript 1)
- BMP4 (bone morphogenetic protein 4)
- CCL8 (C-C motif chemokine ligand 8)
- GHR (growth hormone receptor)
- COL9A1 (collagen type IX alpha 1 chain)
- LRRC32 (leucine rich repeat containing 32)
- IL1B (interleukin 1 beta)
- COL2A1 (collagen type II alpha 1 chain)
- SFRP4 (secreted frizzled related protein 4)
- TNFAIP6 (TNF alpha induced protein 6)
- PHB1 (prohibitin 1)
- HFE (homeostatic iron regulator)
- SMAD3 (SMAD family member 3)
- FGFR4 (fibroblast growth factor receptor 4)
- IL1A (interleukin 1 alpha)
- PITX1 (paired like homeodomain 1)
- NAMPT (nicotinamide phosphoribosyltransferase)
- PTK2B (protein tyrosine kinase 2 beta)
- TPSG1 (tryptase gamma 1)
- GH1 (growth hormone 1)
- VDR (vitamin D receptor)
- BMPR1A (bone morphogenetic protein receptor type 1A)
- CNGB1 (cyclic nucleotide gated channel subunit beta 1)
- HCK (HCK proto-oncogene, Src family tyrosine kinase)
- BMP2 (bone morphogenetic protein 2)
- GDF5 (growth differentiation factor 5)
